# kinase inhibitor activity (GO:0019210)

Organism: Caenorhabditis elegans
Source: WormEnrichr library GO Molecular Function AutoRIF Predicted zscore
Set type: genes predicted for the term from their co-expression with genes already linked to it

Genes (200):
aap-1, aka-1, ama-1, apc-17, apr-1, arid-1, ark-1, athp-2, atm-1, attf-3, B0511.12, baz-2, bltp-2, brf-1, C09D4.4, C32D5.10, cbp-1, ced-1, ced-5, cip-2A, clr-1, cmtr-1, cnk-1, crml-1, csk-1,
cyld-1, daf-1, daf-15, daf-18, daf-19, daf-2, daf-4, dcap-2, depd-5, dgk-4, dhc-1, dip-2, dock-11, dpy-21, dpy-28, eel-1, egl-27, ehbp-1, F07C6.4, F23D12.2, F25B4.3, F26G1.1, F39C12.1, F41H10.3, F53C11.5,
F54B3.1, F55A12.5, F55F10.1, F56C9.10, fnip-2, fzr-1, gcn-2, gei-17, gei-8, gldi-3, glp-1, gls-1, grk-1, hecd-1, hgap-2, hmp-2, hmr-1, ikke-1, ing-3, ints-1, ints-2, ints-3, jmjd-2, kin-18, kin-4,
lat-1, let-363, let-526, let-711, let-765, lin-36, lin-59, lpd-3, lrp-2, lst-6, M01B12.4, M02E1.1, M03C11.3, maco-1, magi-1, mask-1, mbk-2, met-2, mig-38, mnk-1, mrck-1, mtm-3, ncl-1, nhl-2, nhr-20,
nhr-274, nhr-66, npp-12, npp-14, npp-3, npp-7, nte-1, num-1, nurf-1, pac-1, pad-1, par-3, pdzd-8, pek-1, phka-1, phkb-1, picc-1, picd-1, piki-1, pis-1, plx-1, pole-1, pqn-41, pqn-87, prp-8,
psme-4, ptc-1, ptp-3, rbc-2, rbr-2, rig-4, rin-1, rom-4, rpi-2, rpm-1, sax-2, sax-7, scc-2, scpr-1, sec-5, sel-5, sel-8, set-16, sin-3, sinh-1, skn-1, smk-1, snf-6, snrp-200, sqv-5,
ssl-1, sumv-1, sup-17, sur-2, T11G6.5, T24B8.7, T26A5.6, T28B11.1, tag-266, tbc-20, tbx-36, ten-1, tftc-1, tmem-131, tol-1, tra-2, trcs-2, tres-1, trpp-9, trr-1, ttc-17, ubr-5, ulp-4, unc-16, unc-26,
unc-40, unc-71, usp28, vab-1, vps-11, vps-13D, vps-50, W07E11.1, wdfy-3, wdr-20, wnk-1, xpo-1, Y32H12A.8, Y48G1C.8, Y50D7A.8, Y57G11C.18, Y60A3A.11, Y79H2A.3, Y92H12A.5, zer-1, zfp-1, ZK524.4, ZK688.5, znf-236, zyg-11
